microRNA set: (1->3)-beta-D-glucan binding
Species: Mus musculus
Database: miEAA, miRPathDB GO Molecular function mature

microRNAs (1):
mmu-miR-133b-3p
